Organism: Homo sapiens
Source: miEAA, miRPathDB GO Molecular function mature

microRNAs (1):
hsa-miR-22-3p

microRNA set: disaccharide binding
